Phenotype: oocyte stage IV
Species: Danio rerio
Database: ZFIN single-gene phenotypes, by affected structure or process
Description: Oocyte part of stage IV ovarian follicle. Stage IV oocytes are large and filled with noncrystalline yolky bodies.
Identifier: ZFA:0001568
Synonyms: mature oocytes; oocytes stage IV; Stage 4 oocyte
Parent terms: is a oocyte; part of ovarian follicle stage IV
Aspect: zebrafish anatomy

Genes whose perturbation gives this phenotype (14):
- ar (androgen receptor): (decreased amount) ar<ihb1225/ihb1225> (AB) ZDB-PUB-180601-5; (decreased amount) ar<ihb1226/ihb1226> (AB) ZDB-PUB-180601-5
- bmpr1bb (bone morphogenetic protein receptor type 1Bb): (absent) bmpr1bb<sw40/sw40> ZDB-PUB-110727-1
- cyp11c1 (cytochrome P450, family 11, subfamily C, polypeptide 1): (meiosis I nuclear membrane disassembly disrupted) cyp11c1<ihb284/ihb284> (AB) ZDB-PUB-200403-205
- ddx5 (DEAD-box helicase 5): (decreased amount) ddx5<uy210/uy210> ZDB-PUB-200904-3
- epg5 (ectopic P-granules 5 autophagy tethering factor): (decreased amount) epg5<ia31/ia31> ZDB-PUB-190227-20
- foxp3a (forkhead box P3a): (decreased amount) foxp3a<ihb419/ihb419> (AB) ZDB-PUB-201215-4
- gsdf (gonadal somatic cell derived factor): (absent) gsdf<b1279/b1279> ZDB-PUB-170901-4
- lhb (luteinizing hormone subunit beta): (absent) lhb<zf594/zf594> (AB) ZDB-PUB-150115-12
- mettl3 (methyltransferase like 3): (oocyte maturation disrupted) mettl3<ihb307/ihb307> (AB) ZDB-PUB-171204-45; (meiosis II nuclear membrane disassembly disrupted) mettl3<ihb307/ihb307> (AB) ZDB-PUB-171204-45; (meiosis II nuclear membrane disassembly disrupted) mettl3<ihb306/ihb306> (AB) ZDB-PUB-171204-45; 1 more
- nedd8 (NEDD8 ubiquitin like modifier): (decreased amount) nedd8<ihb1227/ihb1227> ZDB-PUB-201002-170
- pex2 (peroxisomal biogenesis factor 2): (absent) pex2<gf2/gf2> (RW) ZDB-PUB-210522-2; (absent) pex2<gf1/gf1> (RW) ZDB-PUB-210522-2
- pgrmc1 (progesterone receptor membrane component 1): (decreased amount) pgrmc1<ecu4/ecu4> ZDB-PUB-190920-8
- pgrmc2 (progesterone receptor membrane component 2): (decreased amount) pgrmc2<ecu10/ecu10> ZDB-PUB-190920-8; (increased amount) pgrmc2<ecu10/ecu10> ZDB-PUB-190920-8
- sox3 (SRY-box transcription factor 3): (apoptotic process increased occurrence) sox3<whu101/whu101> ZDB-PUB-181228-6; (apoptotic process increased occurrence) sox3<whu102/whu102> ZDB-PUB-181228-6
